# LINC02205

Organism: Homo sapiens
Source: Enrichr library lncHUB lncRNA Co-Expression
Set type: genes whose expression correlates most with the named gene across public RNA-seq samples
Resource: https://amp.pharm.mssm.edu/lnchub/

Genes (100):
AICDA, ANKRD13D, ANKRD49, ARHGAP25, ARPC5L, BACC1, BATF, BCAS4, BCL2A1, BFSP2, BIK, BLK, BORCS8-MEF2B, CAMP, CD19, CD27, CD48, CD72, CD79A, CD80, CENPM, CKLF, CLECL1, CORO1A, CORO1B,
CSK, CXCR5, DENND6B, DTNBP1, DTX1, DUS2, EBI3, EHD1, ELL3, FAM9C, FCRL3, FERMT3, FUT7, GCSAM, GNGT2, GRK2, HCST, HLA-DOB, IGFLR1, IKBKE, IL12RB1, IL21R, ISG20, KCTD19, KDM2A,
KLHL6, LIMD2, LPXN, LTA, LYL1, MAP4K1, MEF2B, NCF1, NFKBID, NFKBIE, NT5DC4, OR56A1, P2RX5, PCED1B, PEX16, PLA2G2D, POLD4, POU2AF1, POU2F2, PPCDC, PSMB10, PSMB9, PTPRCAP, PTTG2, RAC2,
RAD9A, RGS13, RHOG, RHOH, RPA3, SASH3, SHISAL2A, SLC25A19, SP140, TCL1A, TFEB, TIPE2, TLR10, TLR9, TNFRSF13B, TNFRSF13C, UBALD2, UBXN11, UNC93B1, VAMP8, VAV1, VPREB3, WAS, ZBTB32, ZC3H12D
